Organism: Homo sapiens
Source: Enrichr library BioPlex 2017
Set type: proteins that physically interact with the named protein or belong to its complex
Resource: http://bioplex.hms.harvard.edu/

Genes (12):
CROCC HSPD1 IMPDH2 CAMK2D CDH19 GFOD1 KLHL40 ZNRD2 IMPDH1 GCHFR TRIP13 ISOC2

Gene set: PUSL1
